Organism: Mus musculus
Source: miEAA, NPInter mature

microRNAs (2):
- mmu-miR-193a-3p
- mmu-miR-339-5p

microRNA set: NONMMUG040001
